DIA1 (Saccharomyces cerevisiae): relations recorded in curated interaction databases

DIA1 interacts with NAB2 (BioGRID) [PMID 19840948]; TPK1 (BioGRID) [PMID 16319894].